Disease: Shyness
Species: Homo sapiens
Database: DisGeNET, all sources
UMLS: C0037020
Class: Social Behavior

Score 0.1 to 0.3 (9):
DPYD, NONO, POLA1, AP4M1, AP4B1, AP4S1, AP4E1, SETD2, RLIM
